Organism: Homo sapiens
Source: DSigDB
Evidence: approved drug, PubChem bioassay activity

Targets (4):
- NR3C1 (nuclear receptor subfamily 3 group C member 1): Ratio Potency (uM) 0.000691751 uM; Ratio Potency (uM) 0.00184214 uM; Ratio Potency (uM) 0.0056475 uM
- AR (androgen receptor): Potency 0.0009 uM; Potency 0.0022 uM; Potency 0.0106 uM; Ratio Potency (uM) 0.55611 uM
- NFE2L2 (NFE2 like bZIP transcription factor 2): Potency 30.669 uM; Ratio Potency (uM) 50.4574 uM; Potency 54.4827 uM
- AHR (aryl hydrocarbon receptor)

Compound: Dexbudesonide
